endoplasmic reticulum mannose trimming
Macaca mulatta, Gene Ontology annotations

Any protein alpha-1,2-demannosylation that takes place in the endoplasmic reticulum quality control compartment (ERQC).

Identifier: GO:1904380
Synonyms: ER mannose trimming; ER protein alpha-1,2-demannosylation; protein alpha-1,2-demannosylation in endoplasmic reticulum; protein alpha-1,2-demannosylation in endoplasmic reticulum quality control compartment; protein alpha-1,2-demannosylation in ER; protein alpha-1,2-demannosylation in ER quality control compartment
Parent terms: is a protein alpha-1,2-demannosylation
Aspect: biological process
Evidence codes: IEA electronic annotation

Genes annotated directly: involved in, IEA (9):
- RNF185 (ring finger protein 185)
- EDEM2 (ER degradation enhancing alpha-mannosidase like protein 2)
- UGGT2 (UDP-glucose glycoprotein glucosyltransferase 2)
- EDEM1 (ER degradation enhancing alpha-mannosidase like protein 1)
- UGGT1 (UDP-glucose glycoprotein glucosyltransferase 1)
- MAN1B1 (mannosidase alpha class 1B member 1)
- LIMK2 (LIM domain kinase 2)
- EDEM3 (ER degradation enhancing alpha-mannosidase like protein 3)
- RNF5 (ring finger protein 5)
